Organism: Saccharomyces cerevisiae S288C
Source: Saccharomyces Genome Database phenotype annotations (part 1 of 9)

Genes whose perturbation gives this phenotype (2593):
- CTF3: null, systematic mutation set, small defect in vacuolar fragmentation PMID:23383298
- PHO80: null, systematic mutation set, small defect in vacuolar fragmentation PMID:23383298
- SIN3: null, systematic mutation set, small defect in vacuolar fragmentation PMID:23383298
- RPS1A: null, systematic mutation set, strong defect in vacuolar fragmentation PMID:23383298
- DFP4 (DUP240 family protein): null, systematic mutation set, small defect in vacuolar fragmentation PMID:23383298
- YPR127W: null, systematic mutation set, small defect in vacuolar fragmentation PMID:23383298
- YGR122W: null, systematic mutation set, small defect in vacuolar fragmentation PMID:23383298
- MSF1: null, systematic mutation set, small defect in vacuolar fragmentation PMID:23383298
- FAR7: null, systematic mutation set, small defect in vacuolar fragmentation PMID:23383298
- ACE2: null, systematic mutation set, small defect in vacuolar fragmentation PMID:23383298
- REC104: null, systematic mutation set, small defect in vacuolar fragmentation PMID:23383298
- VTS1: null, systematic mutation set, small defect in vacuolar fragmentation PMID:23383298
- NTH1: null, systematic mutation set, small defect in vacuolar fragmentation PMID:23383298
- SPE3: null, systematic mutation set, small defect in vacuolar fragmentation PMID:23383298
- RAD50: null, systematic mutation set, small defect in vacuolar fragmentation PMID:23383298
- IES2: null, systematic mutation set, small defect in vacuolar fragmentation PMID:23383298
- NUP170: null, systematic mutation set, small defect in vacuolar fragmentation PMID:23383298
- MSC2: null, systematic mutation set, small defect in vacuolar fragmentation PMID:23383298
- PSH1: null, systematic mutation set, small defect in vacuolar fragmentation PMID:23383298
- GLO1: null, systematic mutation set, small defect in vacuolar fragmentation PMID:23383298
- PHB1: null, systematic mutation set, small defect in vacuolar fragmentation PMID:23383298
- KNH1: null, systematic mutation set, small defect in vacuolar fragmentation PMID:23383298
- KHA1: null, systematic mutation set, small defect in vacuolar fragmentation PMID:23383298
- ROM2: null, systematic mutation set, small defect in vacuolar fragmentation PMID:23383298
- COX23: null, systematic mutation set, moderate defect in vacuolar fragmentation PMID:23383298
- SIP2: null, systematic mutation set, small defect in vacuolar fragmentation PMID:23383298
- ZIP1: null, systematic mutation set, small defect in vacuolar fragmentation PMID:23383298
- PDL32: null, systematic mutation set, small defect in vacuolar fragmentation PMID:23383298
- ADK1: null, systematic mutation set, small defect in vacuolar fragmentation PMID:23383298
- AAC3: null, systematic mutation set, small defect in vacuolar fragmentation PMID:23383298
- TSA2: null, systematic mutation set, small defect in vacuolar fragmentation PMID:23383298
- TSA1 (thioredoxin peroxidase TSA1): null, systematic mutation set, small defect in vacuolar fragmentation PMID:23383298
- CWC21: null, systematic mutation set, small defect in vacuolar fragmentation PMID:23383298
- DCC1: null, systematic mutation set, small defect in vacuolar fragmentation PMID:23383298
- TPS2 (trehalose-phosphatase TPS2): null, systematic mutation set, small defect in vacuolar fragmentation PMID:23383298
- NSI1: null, systematic mutation set, small defect in vacuolar fragmentation PMID:23383298
- ATG18: null, classical genetics, hypertonic shock, Delayed hypertonically induced vacuole fragmentation PMID:22787281; null, systematic mutation set, very strong defect in vacuolar fragmentation PMID:23383298
- CGR1: null, systematic mutation set, small defect in vacuolar fragmentation PMID:23383298
- ALD4: null, systematic mutation set, small defect in vacuolar fragmentation PMID:23383298
- ABZ2: null, systematic mutation set, small defect in vacuolar fragmentation PMID:23383298
- YNL234W: null, systematic mutation set, small defect in vacuolar fragmentation PMID:23383298
- MSL1: null, systematic mutation set, small defect in vacuolar fragmentation PMID:23383298
- YEH2: null, systematic mutation set, small defect in vacuolar fragmentation PMID:23383298
- AHA1: null, systematic mutation set, strong defect in vacuolar fragmentation PMID:23383298
- YLR416C: null, systematic mutation set, small defect in vacuolar fragmentation PMID:23383298
- PHO90: null, systematic mutation set, small defect in vacuolar fragmentation PMID:23383298
- YJL067W: null, systematic mutation set, small defect in vacuolar fragmentation PMID:23383298
- NCS6: null, systematic mutation set, small defect in vacuolar fragmentation PMID:23383298
- STB2: null, systematic mutation set, small defect in vacuolar fragmentation PMID:23383298
- NIT1: null, systematic mutation set, small defect in vacuolar fragmentation PMID:23383298
- PDX3: null, systematic mutation set, small defect in vacuolar fragmentation PMID:23383298
- YPR077C: null, systematic mutation set, small defect in vacuolar fragmentation PMID:23383298
- PML1: null, systematic mutation set, small defect in vacuolar fragmentation PMID:23383298
- SPR2: null, systematic mutation set, small defect in vacuolar fragmentation PMID:23383298
- RAX1: null, systematic mutation set, small defect in vacuolar fragmentation PMID:23383298
- TOM7: null, systematic mutation set, small defect in vacuolar fragmentation PMID:23383298
- TIR3: null, systematic mutation set, small defect in vacuolar fragmentation PMID:23383298
- YJL215C: null, systematic mutation set, moderate defect in vacuolar fragmentation PMID:23383298
- GYP1: null, systematic mutation set, small defect in vacuolar fragmentation PMID:23383298
- BUD3: null, systematic mutation set, small defect in vacuolar fragmentation PMID:23383298
- SPO14: null, systematic mutation set, small defect in vacuolar fragmentation PMID:23383298
- PEX22: null, systematic mutation set, small defect in vacuolar fragmentation PMID:23383298
- VPS16: null, systematic mutation set, small defect in vacuolar fragmentation PMID:23383298
- SLM1: null, systematic mutation set, small defect in vacuolar fragmentation PMID:23383298
- RPL9A (60S ribosomal protein uL6 RPL9A): null, systematic mutation set, small defect in vacuolar fragmentation PMID:23383298
- MNT3: null, systematic mutation set, small defect in vacuolar fragmentation PMID:23383298
- NBA1 (Nba1p): null, systematic mutation set, small defect in vacuolar fragmentation PMID:23383298
- SPT10: null, systematic mutation set, strong defect in vacuolar fragmentation PMID:23383298
- SDL1: null, systematic mutation set, small defect in vacuolar fragmentation PMID:23383298
- IRC25: null, systematic mutation set, small defect in vacuolar fragmentation PMID:23383298
- JHD1: null, systematic mutation set, small defect in vacuolar fragmentation PMID:23383298
- PIR5: null, systematic mutation set, small defect in vacuolar fragmentation PMID:23383298
- REV7: null, systematic mutation set, small defect in vacuolar fragmentation PMID:23383298
- YDR249C: null, systematic mutation set, moderate defect in vacuolar fragmentation PMID:23383298
- HXT12: null, systematic mutation set, small defect in vacuolar fragmentation PMID:23383298
- HSP31: null, systematic mutation set, moderate defect in vacuolar fragmentation PMID:23383298
- SET5: null, systematic mutation set, small defect in vacuolar fragmentation PMID:23383298
- YER135C: null, systematic mutation set, small defect in vacuolar fragmentation PMID:23383298
- YDR344C: null, systematic mutation set, small defect in vacuolar fragmentation PMID:23383298
- YKL169C: null, systematic mutation set, small defect in vacuolar fragmentation PMID:23383298
- PPN2: null, systematic mutation set, small defect in vacuolar fragmentation PMID:23383298
- CPA2: null, systematic mutation set, small defect in vacuolar fragmentation PMID:23383298
- YOR365C: null, systematic mutation set, small defect in vacuolar fragmentation PMID:23383298
- PCL9: null, systematic mutation set, small defect in vacuolar fragmentation PMID:23383298
- KIN1: null, systematic mutation set, small defect in vacuolar fragmentation PMID:23383298
- VPS64 (Vps64p): null, systematic mutation set, small defect in vacuolar fragmentation PMID:23383298
- YGR111W (uncharacterized protein): null, systematic mutation set, small defect in vacuolar fragmentation PMID:23383298
- SPO74: null, systematic mutation set, small defect in vacuolar fragmentation PMID:23383298
- SPE1: null, systematic mutation set, small defect in vacuolar fragmentation PMID:23383298
- SHM2: null, systematic mutation set, small defect in vacuolar fragmentation PMID:23383298
- PRO2: null, systematic mutation set, small defect in vacuolar fragmentation PMID:23383298
- AIM20: null, systematic mutation set, small defect in vacuolar fragmentation PMID:23383298
- NPP1: null, systematic mutation set, small defect in vacuolar fragmentation PMID:23383298
- YNL134C: null, systematic mutation set, small defect in vacuolar fragmentation PMID:23383298
- MSN5: null, systematic mutation set, moderate defect in vacuolar fragmentation PMID:23383298
- TDA5 (Tda5p): null, systematic mutation set, small defect in vacuolar fragmentation PMID:23383298
- FUN12: null, systematic mutation set, small defect in vacuolar fragmentation PMID:23383298
- HPM1: null, systematic mutation set, small defect in vacuolar fragmentation PMID:23383298
- YML057C-A: null, systematic mutation set, small defect in vacuolar fragmentation PMID:23383298
- MIL1: null, systematic mutation set, small defect in vacuolar fragmentation PMID:23383298
- YLR046C (uncharacterized protein): null, systematic mutation set, small defect in vacuolar fragmentation PMID:23383298
- LHP1: null, systematic mutation set, small defect in vacuolar fragmentation PMID:23383298
- BLI1: null, systematic mutation set, very strong defect in vacuolar fragmentation PMID:23383298
- FRM2: null, systematic mutation set, small defect in vacuolar fragmentation PMID:23383298
- MNL2: null, systematic mutation set, small defect in vacuolar fragmentation PMID:23383298
- RTA1: null, systematic mutation set, small defect in vacuolar fragmentation PMID:23383298
- YDR193W: null, systematic mutation set, small defect in vacuolar fragmentation PMID:23383298
- RMD6: null, systematic mutation set, very strong defect in vacuolar fragmentation PMID:23383298
- YNL195C: null, systematic mutation set, small defect in vacuolar fragmentation PMID:23383298
- ZRG8: null, systematic mutation set, small defect in vacuolar fragmentation PMID:23383298
- APA2: null, systematic mutation set, small defect in vacuolar fragmentation PMID:23383298
- HIS1: null, systematic mutation set, small defect in vacuolar fragmentation PMID:23383298
- YPL150W (non-specific serine/threonine protein kinase): null, systematic mutation set, small defect in vacuolar fragmentation PMID:23383298
- FIT2: null, systematic mutation set, small defect in vacuolar fragmentation PMID:23383298
- SFG1: null, systematic mutation set, small defect in vacuolar fragmentation PMID:23383298
- YJR149W: null, systematic mutation set, small defect in vacuolar fragmentation PMID:23383298
- RPS0B: null, systematic mutation set, moderate defect in vacuolar fragmentation PMID:23383298
- COS10: null, systematic mutation set, small defect in vacuolar fragmentation PMID:23383298
- NUT1 (Nut1p): null, systematic mutation set, small defect in vacuolar fragmentation PMID:23383298
- BNS1: null, systematic mutation set, small defect in vacuolar fragmentation PMID:23383298
- YGL108C: null, systematic mutation set, small defect in vacuolar fragmentation PMID:23383298
- PUT4: null, systematic mutation set, small defect in vacuolar fragmentation PMID:23383298
- PET18: null, systematic mutation set, small defect in vacuolar fragmentation PMID:23383298
- YKR012C: null, systematic mutation set, small defect in vacuolar fragmentation PMID:23383298
- SPT3: null, systematic mutation set, small defect in vacuolar fragmentation PMID:23383298
- YGL177W: null, systematic mutation set, small defect in vacuolar fragmentation PMID:23383298
- LSB5: null, systematic mutation set, moderate defect in vacuolar fragmentation PMID:23383298
- SHU2: null, systematic mutation set, small defect in vacuolar fragmentation PMID:23383298
- CNL1: null, systematic mutation set, small defect in vacuolar fragmentation PMID:23383298
- AHT1: null, systematic mutation set, small defect in vacuolar fragmentation PMID:23383298
- YKL069W: null, systematic mutation set, small defect in vacuolar fragmentation PMID:23383298
- ANP1: null, systematic mutation set, small defect in vacuolar fragmentation PMID:23383298
- TPO4: null, systematic mutation set, small defect in vacuolar fragmentation PMID:23383298
- CHA4: null, systematic mutation set, small defect in vacuolar fragmentation PMID:23383298
- ZTA1: null, systematic mutation set, small defect in vacuolar fragmentation PMID:23383298
- APL4: null, systematic mutation set, strong defect in vacuolar fragmentation PMID:23383298
- RSM22: null, systematic mutation set, very strong defect in vacuolar fragmentation PMID:23383298
- SND3: null, systematic mutation set, moderate defect in vacuolar fragmentation PMID:23383298
- SKG1: null, systematic mutation set, small defect in vacuolar fragmentation PMID:23383298
- OPT2: null, systematic mutation set, small defect in vacuolar fragmentation PMID:23383298
- YLL056C: null, systematic mutation set, small defect in vacuolar fragmentation PMID:23383298
- TMA7 (Tma7p): null, systematic mutation set, small defect in vacuolar fragmentation PMID:23383298
- YLR179C: null, systematic mutation set, small defect in vacuolar fragmentation PMID:23383298
- OPI7: null, systematic mutation set, small defect in vacuolar fragmentation PMID:23383298
- YGL039W: null, systematic mutation set, small defect in vacuolar fragmentation PMID:23383298
- KAP122: null, systematic mutation set, small defect in vacuolar fragmentation PMID:23383298
- SLX4: null, systematic mutation set, small defect in vacuolar fragmentation PMID:23383298
- YGL041C: null, systematic mutation set, small defect in vacuolar fragmentation PMID:23383298
- DIF1: null, systematic mutation set, small defect in vacuolar fragmentation PMID:23383298
- RTG3: null, systematic mutation set, small defect in vacuolar fragmentation PMID:23383298
- MTC6: null, systematic mutation set, strong defect in vacuolar fragmentation PMID:23383298
- MCH2: null, systematic mutation set, small defect in vacuolar fragmentation PMID:23383298
- EFM4: null, systematic mutation set, small defect in vacuolar fragmentation PMID:23383298
- APS3: null, systematic mutation set, very strong defect in vacuolar fragmentation PMID:23383298
- YOR248W: null, systematic mutation set, small defect in vacuolar fragmentation PMID:23383298
- RPA49: null, systematic mutation set, small defect in vacuolar fragmentation PMID:23383298
- YLL032C: null, systematic mutation set, small defect in vacuolar fragmentation PMID:23383298
- YGL034C: null, systematic mutation set, small defect in vacuolar fragmentation PMID:23383298
- GRX1: null, systematic mutation set, small defect in vacuolar fragmentation PMID:23383298
- VOA1: null, systematic mutation set, small defect in vacuolar fragmentation PMID:23383298
- OPI9: null, systematic mutation set, small defect in vacuolar fragmentation PMID:23383298
- YNL184C: null, systematic mutation set, small defect in vacuolar fragmentation PMID:23383298
- TOK1: null, systematic mutation set, small defect in vacuolar fragmentation PMID:23383298
- AIM19: null, systematic mutation set, small defect in vacuolar fragmentation PMID:23383298
- SYN8: null, systematic mutation set, small defect in vacuolar fragmentation PMID:23383298
- AMA1: null, systematic mutation set, small defect in vacuolar fragmentation PMID:23383298
- CHP1: null, systematic mutation set, moderate defect in vacuolar fragmentation PMID:23383298
- YAP3: null, systematic mutation set, small defect in vacuolar fragmentation PMID:23383298
- IRC8: null, systematic mutation set, small defect in vacuolar fragmentation PMID:23383298
- RPL2B: null, systematic mutation set, small defect in vacuolar fragmentation PMID:23383298
- YDR491C: null, systematic mutation set, small defect in vacuolar fragmentation PMID:23383298
- YNG1: null, systematic mutation set, small defect in vacuolar fragmentation PMID:23383298
- TGL2 (triglyceride lipase): null, systematic mutation set, moderate defect in vacuolar fragmentation PMID:23383298
- GGA1: null, systematic mutation set, small defect in vacuolar fragmentation PMID:23383298
- RTG2: null, systematic mutation set, small defect in vacuolar fragmentation PMID:23383298
- YLR296W: null, systematic mutation set, small defect in vacuolar fragmentation PMID:23383298
- VRL1: null, systematic mutation set, strong defect in vacuolar fragmentation PMID:23383298
- JIP4: null, systematic mutation set, small defect in vacuolar fragmentation PMID:23383298
- RPL36A: null, systematic mutation set, small defect in vacuolar fragmentation PMID:23383298
- SLM2: null, systematic mutation set, small defect in vacuolar fragmentation PMID:23383298
- PEX10: null, systematic mutation set, small defect in vacuolar fragmentation PMID:23383298
- FRE5: null, systematic mutation set, small defect in vacuolar fragmentation PMID:23383298
- CIN8: null, systematic mutation set, small defect in vacuolar fragmentation PMID:23383298
- GAS5 (1,3-beta-glucanosyltransferase): null, systematic mutation set, very strong defect in vacuolar fragmentation PMID:23383298
- HLR1: null, systematic mutation set, small defect in vacuolar fragmentation PMID:23383298
- SCW11: null, systematic mutation set, small defect in vacuolar fragmentation PMID:23383298
- RUD3 (Rud3p): null, systematic mutation set, small defect in vacuolar fragmentation PMID:23383298
- CIR2 (electron-transferring-flavoprotein dehydrogenase): null, systematic mutation set, small defect in vacuolar fragmentation PMID:23383298
- SOH1: null, systematic mutation set, small defect in vacuolar fragmentation PMID:23383298
- ECM3: null, systematic mutation set, small defect in vacuolar fragmentation PMID:23383298
- MRPL1: null, systematic mutation set, small defect in vacuolar fragmentation PMID:23383298
- KTR1: null, systematic mutation set, small defect in vacuolar fragmentation PMID:23383298
- SCP160: null, systematic mutation set, moderate defect in vacuolar fragmentation PMID:23383298
- MON2: null, systematic mutation set, small defect in vacuolar fragmentation PMID:23383298
- ELO3: null, systematic mutation set, moderate defect in vacuolar fragmentation PMID:23383298
- SHE9: null, systematic mutation set, small defect in vacuolar fragmentation PMID:23383298
- CLG1: null, systematic mutation set, small defect in vacuolar fragmentation PMID:23383298
- SDD2: null, systematic mutation set, small defect in vacuolar fragmentation PMID:23383298
- PRO1: null, systematic mutation set, small defect in vacuolar fragmentation PMID:23383298
- LOC1: null, systematic mutation set, small defect in vacuolar fragmentation PMID:23383298
- CPR8: null, systematic mutation set, small defect in vacuolar fragmentation PMID:23383298
- NFG1: null, systematic mutation set, small defect in vacuolar fragmentation PMID:23383298
- YPC1: null, systematic mutation set, small defect in vacuolar fragmentation PMID:23383298
- TAE1: null, systematic mutation set, small defect in vacuolar fragmentation PMID:23383298
- POL4: null, systematic mutation set, moderate defect in vacuolar fragmentation PMID:23383298
- SPO19: null, systematic mutation set, small defect in vacuolar fragmentation PMID:23383298
- TMA19: null, systematic mutation set, small defect in vacuolar fragmentation PMID:23383298
- MIX14: null, systematic mutation set, small defect in vacuolar fragmentation PMID:23383298
- PHO91 (Pho91p): null, systematic mutation set, small defect in vacuolar fragmentation PMID:23383298
- PTH1: null, systematic mutation set, small defect in vacuolar fragmentation PMID:23383298
- ILM1: null, systematic mutation set, small defect in vacuolar fragmentation PMID:23383298
- YOR200W: null, systematic mutation set, small defect in vacuolar fragmentation PMID:23383298
- YML094C-A: null, systematic mutation set, small defect in vacuolar fragmentation PMID:23383298
- MET1: null, systematic mutation set, small defect in vacuolar fragmentation PMID:23383298
- HOT13: null, systematic mutation set, small defect in vacuolar fragmentation PMID:23383298
- VPS65: null, systematic mutation set, small defect in vacuolar fragmentation PMID:23383298
- LAA1 (AP-1 complex accessory protein LAA1): null, systematic mutation set, small defect in vacuolar fragmentation PMID:23383298
- PCH2: null, systematic mutation set, small defect in vacuolar fragmentation PMID:23383298
- HFA1: null, systematic mutation set, small defect in vacuolar fragmentation PMID:23383298
- DUS1: null, systematic mutation set, small defect in vacuolar fragmentation PMID:23383298
- YSR3: null, systematic mutation set, small defect in vacuolar fragmentation PMID:23383298
- UBP13: null, systematic mutation set, small defect in vacuolar fragmentation PMID:23383298
- FYV10: null, systematic mutation set, small defect in vacuolar fragmentation PMID:23383298
- PAC11: null, systematic mutation set, very strong defect in vacuolar fragmentation PMID:23383298
- YGL152C: null, systematic mutation set, small defect in vacuolar fragmentation PMID:23383298
- YPR096C: null, systematic mutation set, small defect in vacuolar fragmentation PMID:23383298
- YHB1: null, systematic mutation set, small defect in vacuolar fragmentation PMID:23383298
- YPL182C: null, systematic mutation set, small defect in vacuolar fragmentation PMID:23383298
- PAU13: null, systematic mutation set, small defect in vacuolar fragmentation PMID:23383298
- YLR122C: null, systematic mutation set, small defect in vacuolar fragmentation PMID:23383298
- YOR300W: null, systematic mutation set, small defect in vacuolar fragmentation PMID:23383298
- XRN1: null, systematic mutation set, small defect in vacuolar fragmentation PMID:23383298
- YLR126C: null, systematic mutation set, small defect in vacuolar fragmentation PMID:23383298
- NCL1: null, systematic mutation set, small defect in vacuolar fragmentation PMID:23383298
- GIC1: null, systematic mutation set, strong defect in vacuolar fragmentation PMID:23383298
- VPS35: null, systematic mutation set, small defect in vacuolar fragmentation PMID:23383298
- CMR3 (Cmr3p): null, systematic mutation set, small defect in vacuolar fragmentation PMID:23383298
- COX19: null, systematic mutation set, small defect in vacuolar fragmentation PMID:23383298
- YLR278C: null, systematic mutation set, small defect in vacuolar fragmentation PMID:23383298
- POX1: null, systematic mutation set, small defect in vacuolar fragmentation PMID:23383298
- BRR1: null, systematic mutation set, strong defect in vacuolar fragmentation PMID:23383298
- MSS1: null, systematic mutation set, small defect in vacuolar fragmentation PMID:23383298
- YGR025W: null, systematic mutation set, small defect in vacuolar fragmentation PMID:23383298
- VMA6: null, systematic mutation set, moderate defect in vacuolar fragmentation PMID:23383298
- ATG31: null, systematic mutation set, small defect in vacuolar fragmentation PMID:23383298
- ISM1: null, systematic mutation set, small defect in vacuolar fragmentation PMID:23383298
- COX15: null, systematic mutation set, small defect in vacuolar fragmentation PMID:23383298
- CYC1: null, systematic mutation set, small defect in vacuolar fragmentation PMID:23383298
- VMA2: null, systematic mutation set, very strong defect in vacuolar fragmentation PMID:23383298
- AGP2: null, systematic mutation set, small defect in vacuolar fragmentation PMID:23383298
- RLF2: null, systematic mutation set, small defect in vacuolar fragmentation PMID:23383298
- SLX1: null, systematic mutation set, small defect in vacuolar fragmentation PMID:23383298
- ECM34 (Ecm34p): null, systematic mutation set, moderate defect in vacuolar fragmentation PMID:23383298
- HTA1: null, systematic mutation set, moderate defect in vacuolar fragmentation PMID:23383298
- FHN1: null, systematic mutation set, small defect in vacuolar fragmentation PMID:23383298
- ALY2: null, systematic mutation set, small defect in vacuolar fragmentation PMID:23383298
- MIG3 (Mig3p): null, systematic mutation set, small defect in vacuolar fragmentation PMID:23383298
- LRE1: null, systematic mutation set, small defect in vacuolar fragmentation PMID:23383298
- ANS1: null, systematic mutation set, small defect in vacuolar fragmentation PMID:23383298
- MDE1: null, systematic mutation set, small defect in vacuolar fragmentation PMID:23383298
- PYC1: null, systematic mutation set, small defect in vacuolar fragmentation PMID:23383298
- GSF2: null, systematic mutation set, small defect in vacuolar fragmentation PMID:23383298
- PAF1: null, systematic mutation set, small defect in vacuolar fragmentation PMID:23383298
- DMO1 (Dmo1p): null, systematic mutation set, small defect in vacuolar fragmentation PMID:23383298
- YJL206C: null, systematic mutation set, small defect in vacuolar fragmentation PMID:23383298
- UPS1: null, systematic mutation set, small defect in vacuolar fragmentation PMID:23383298
- ZNG1 (GTP-dependent zinc transferase): null, systematic mutation set, small defect in vacuolar fragmentation PMID:23383298
- YMR119W-A: null, systematic mutation set, small defect in vacuolar fragmentation PMID:23383298
- YML034C-A: null, systematic mutation set, small defect in vacuolar fragmentation PMID:23383298
- SDH7: null, systematic mutation set, small defect in vacuolar fragmentation PMID:23383298
- CMP2: null, systematic mutation set, moderate defect in vacuolar fragmentation PMID:23383298
- SOL4: null, systematic mutation set, small defect in vacuolar fragmentation PMID:23383298
- LOT5: null, systematic mutation set, small defect in vacuolar fragmentation PMID:23383298
- MGS1: null, systematic mutation set, small defect in vacuolar fragmentation PMID:23383298
- PDR8: null, systematic mutation set, strong defect in vacuolar fragmentation PMID:23383298
- CDA2: null, systematic mutation set, small defect in vacuolar fragmentation PMID:23383298
- BFA1: null, systematic mutation set, small defect in vacuolar fragmentation PMID:23383298
- ALG12: null, systematic mutation set, small defect in vacuolar fragmentation PMID:23383298
- NPL6: null, systematic mutation set, small defect in vacuolar fragmentation PMID:23383298
- ARE2: null, systematic mutation set, small defect in vacuolar fragmentation PMID:23383298
- YOL163W: null, systematic mutation set, small defect in vacuolar fragmentation PMID:23383298
- MAC1: null, systematic mutation set, small defect in vacuolar fragmentation PMID:23383298
- YGR226C: null, systematic mutation set, small defect in vacuolar fragmentation PMID:23383298
- MDJ2: null, systematic mutation set, small defect in vacuolar fragmentation PMID:23383298
- LTP1: null, systematic mutation set, small defect in vacuolar fragmentation PMID:23383298
- MOH1: null, systematic mutation set, small defect in vacuolar fragmentation PMID:23383298
- BNA3: null, systematic mutation set, small defect in vacuolar fragmentation PMID:23383298
- RXT3: null, systematic mutation set, small defect in vacuolar fragmentation PMID:23383298
- RPP2B: null, systematic mutation set, small defect in vacuolar fragmentation PMID:23383298
- SYF2 (Syf2p): null, systematic mutation set, small defect in vacuolar fragmentation PMID:23383298

Phenotype: vacuolar morphology: abnormal (sodium chloride)
Parent terms: is a vacuolar morphology: abnormal
